# NONHSAG014487

Organism: Homo sapiens
Source: miEAA, NPInter mature

microRNAs (15):
hsa-miR-130a-3p, hsa-miR-141-3p, hsa-miR-200a-5p, hsa-miR-23a-3p, hsa-miR-23b-3p, hsa-miR-23c, hsa-miR-30e-3p, hsa-miR-342-3p, hsa-miR-362-5p, hsa-miR-365a-3p, hsa-miR-365b-3p, hsa-miR-431-5p, hsa-miR-495-3p, hsa-miR-500b-5p, hsa-miR-5688
